bone remodeling disease
Homo sapiens, Harmonizome dataset GWASdb SNP-Disease Associations

A bone disease that results_in formation or resorption abnormalities located_in bone. (Human Disease Ontology, DOID_0080005)

Link: http://jjwanglab.org/gwasdb/gwasdb2/gwasdb2/go_trait/DOID:0080005
Set type: disease
Association: gene-disease associations by manual GWAS curation
Measurement: genetic association by data aggregation from genome-wide association and other genetic association studies

Genes (402):
MCM8, TMEM150B, WNT16, WLS, OPTN, CCDC170, UIMC1, FAM3C, LRP5, CPED1, HROB, FUBP3, SP7, HELQ, PRIM1, BRSK1, JAG1, SMG6, DCSTAMP, RHBDL2, AXIN1, MPP7, PRRC2A, LIN28B, MARK3,
HOXC4, RPS6KA5, ZNF483, IDUA, DNM3, ASH2L, TLK1, PML, TNFRSF11B, RXRG, SKOR2, POLG, NME8, FNDC4, LEKR1, DOK6, SYCP2L, RORA, DCDC1, RIN3, MAPT, ESR1, TNFSF11, GPATCH1, FLJ32955,
TDRD3, CCDC85A, PDXDC1, DLGAP1, USF3, TRHR, RBFOX1, ABI3BP, MSH2, EXO1, NUP205, CPN1, NLRP11, TMEM263, ALDH7A1, FMN2, OTOGL, ATP10B, PRKN, CRTC1, ABCF2, GAB2, MEF2C, PCDH9, BEGAIN,
TRIM66, CRHR1, ADGRV1, STK24, FTCDNL1, SPTBN1, ADAMTS18, RBM6, HDAC5, PIGN, COL4A2, METAP1D, KLHDC8B, FTO, RAP1A, MECOM, KDM3B, NRCAM, NUSAP1, MIMS1, PHF21A, KPNA3, SLC25A43, TBC1D8, EEFSEC,
AKT3, AKAP6, RTP3, OLFM2, BANP, FADS1, XKR9, LRP1B, RSPH14, UQCC1, NRG1, PNP, NR5A2, ADGRA2, ECE2, SLC14A2, SLC8A1, CYP19A1, OSBPL1A, SOX6, SPOCK1, SLC44A4, LRRC2, TLE4, ACKR1,
DLG2, CKAP5, FARP1, IBSP, LOC100133286, TNR, CTNNBL1, TACR3, TGFBR3, LOC100507377, LMX1A, LINGO2, UBXN4, TRAF3IP2-AS1, UMOD, PLCL1, B3GALNT1, IL21R, IQCH, KIRREL3, LRP4, PTK7, TRAPPC9, CD2AP, LOC339862,
PHACTR1, CNTNAP2, RBMS3, RERE, GRB10, HK2, DSCAML1, DYNC1H1, UNC13C, ETFB, TBC1D1, REDIC1, SHISAL1, HTR4, PIGZ, KCNH8, SPMIP2, PRL, AGAP1, WDFY4, FGF14, NUFIP1, GPALPP1, SHISA9, PDE4D,
ZRANB3, ZFHX4, SGIP1, R3HDM1, LCT, SLC2A11, HPSE2, ANTXR1, RNF44, RSPO2, CHN2, RYR3, NKX2-1, CDK5RAP2, TBC1D22A, RAB3GAP1, SAXO1, NSRP1, PDZRN4, KRT82, FREM1, COL11A1, ZNF789, BANK1, PPP6C,
PARD3, ACSF3, VCAN, MYO16, DGKQ, GLIS3, DLGAP2, DAPP1, SLC12A3, TIAM2, CNST, PRR16, GYPC, ST6GALNAC3, LINC00303, PHF20L1, NUDCD1, PRDM5, TUT7, PLPPR1, KCNAB2, SDK1, ADAMTS17, ZNF667, LYN,
SARNP, ANK3, PCDH7, CALHM4, PDE7B, ARMS2, TLR1, OSMR, MVB12A, FA2H, CAMK1D, CCDC146, SLC38A7, DARS1, ADAM19, SP100, RXFP2, RANBP17, FRMD4A, NTRK3, CCDC83, SOAT1, ROBO2, PPARD, MTUS2,
MSRA, ESRRG, CHL1, IPO8, AFF3, SGCG, SHISAL2A, OFCC1, KRT84, SLC26A5, C12orf42, AUH, CATSPERB, SDK2, SLCO3A1, FOXK1, DYNC2H1, PIK3CB, ADCY8, CAMKMT, TMC1, SLIT2, CSMD2, TASP1, CDH13,
NFRKB, LINC00540, SLC39A11, LSM4, CSNK2A2, NXPH1, ANK2, DNAH9, NCKAP5, TESK2, OPCML, ADAMTS16, CALCA, ME2, PACRG, MAP3K19, DAZAP1, STK32B, SERPINE2, FLJ46010, FHIT, RPGRIP1L, IFT80, LRRC41, PTPRT,
NAALAD2, BMPER, GABRG3, CNTN6, SVEP1, RWDD1, F13A1, EEF1DP3, DEXI, PTPRD, RSPH4A, PNPLA6, RBFOX2, FOXP1, TLN2, CTDSPL, DNER, FMNL2, BTBD10, RHOG, PDSS1, KCNK12, TSPAN15, ATP8A2, MEGF11,
CMTM8, HTR7, NCOA7, GSTM1, GOLGB1, ARID5B, SGCD, ATP10A, CREB5, RRBP1, MTMR2, ABCA13, DENND1A, ARHGEF18, TANC1, OSBP2, LRBA, FLT1, KPNA5, CLVS1, NMT1, CCM2, TCF7L1, CDCP1, HNF1B,
PLEKHG1, DTWD2, PADI2, ROR1, DCAKD, FAM13A, NALF1, GOLM1, EXOC4, FYB1, SPATA2L, PRKCB, BNC2, SAMD12, TM7SF2, ECI2, CPN2, PBX1, GABRR2, PLCE1, MCTP1, GDPD5, KAT2B, TRRAP, THSD4,
C8orf34, RAI14, WIPF1, B4GALNT3, SLC5A12, SLC28A1, PCAT4, WWP2, CDH23, THSD7B, NDUFA11, SORCS3, ZRANB2-DT, WRN, ARHGAP22, FARS2, ESPL1, PRIMPOL, POLR1D, SGPL1, LTF, PRPF31, BCHE, GMDS, CNTN4,
EGF, AAAS
